ZNF519 (Homo sapiens): relations recorded in curated interaction databases

ZNF519 interacts with SP8 (IntAct/BioGRID) [PMID 20211142].